# hexokinase activity

Organism: Candida dubliniensis CD36
Source: Gene Ontology annotations
Aspect: molecular function
Evidence codes: IEA electronic annotation

Catalysis of the reaction: ATP + D-hexose = ADP + D-hexose 6-phosphate.

Genes annotated directly (2):
- GLK1 (glucokinase): enables, IEA
- GLK4 (Glk4p): enables, IEA

Further genes annotated to more specific terms (1):
- HXK2 (hexokinase 2)

Identifier: GO:0004396
Parent terms: is a phosphotransferase activity, alcohol group as acceptor; is a carbohydrate kinase activity
Child terms with annotated genes: glucokinase activity (2); fructokinase activity (3); mannokinase activity (3)
